Organism: Homo sapiens
Source: miEAA, MNDR precursor

microRNAs (24):
- hsa-mir-106a
- hsa-mir-106b
- hsa-mir-132
- hsa-mir-140
- hsa-mir-146b
- hsa-mir-148b
- hsa-mir-15a
- hsa-mir-15b
- hsa-mir-181d
- hsa-mir-184
- hsa-mir-193b
- hsa-mir-21
- hsa-mir-212
- hsa-mir-23a
- hsa-mir-27a
- hsa-mir-381
- hsa-mir-431
- hsa-mir-432
- hsa-mir-484
- hsa-mir-539
- hsa-mir-598
- hsa-mir-652
- hsa-mir-93
- hsa-mir-95

microRNA set: Autism spectrum disorder
